# UBP1 human tf ARCHS4 coexpression

Organism: Homo sapiens
Source: Enrichr library ARCHS4 TFs Coexp
Set type: genes whose expression correlates most with the named gene across public RNA-seq samples
Resource: http://amp.pharm.mssm.edu/archs4

Genes (299):
SMG7 NUP188 CPSF1 CCAR2 SREBF2 HYOU1 LMNB1 UBE3C GBF1 ILRUN VARS1 FLII CHD3 NACC1 ZNF598 RALGAPB NSUN2 FUS SCAF1 NSD1 TEX261 EDC4 TRIM25 SSRP1 SF1
GATAD2A CERS2 NOMO1 HNRNPAB SMPD4 CHD4 SRSF1 SND1 DHX9 CAPNS1 ZFP91 IRAK1 ACTR2 DLST PIP5K1A DDX42 SF3B2 GNB2 ARHGEF2 CARM1 ZC3H7B KDM2A MTOR UPF1 PPP6R1
NOP9 KLF13 EIF4G1 ASXL2 PSMD3 ATP11B FBXL19 DAZAP1 NR2C2 NEURL4 GCN1 KHSRP RUSF1 CNOT3 GLYR1 DDX21 CPSF7 ERGIC1 PURB EIF3B REPIN1 MLLT6 MINK1 ARHGEF11 HCFC1
SMARCD2 TRAF3 TGOLN2 KDM5C TCF3 DENND4B CREBZF HNRNPUL2-BSCL2 PRRC2B EIF4B SRF PBX2 PRPF19 U2AF2 UBE2Q1 SRRM2 PRRC2A SNRNP200 HNRNPUL1 REXO1 MOGS CDK12 MTPN TRIP12 MCM3AP
RAVER1 ETF1 PATL1 KHNYN LARP1 SUPT6H SLC7A1 GTF3C1 PRR12 BAG6 FAM168B TAP2 UBQLN1 SENP3 PCNX3 SERBP1 APH1A PRPF8 CIZ1 MPRIP CALR HIRA STK24 UHMK1 HNRNPD
UBE2E1 MAPKAPK2 BLTP2 SZRD1 ATXN1L TRIM28 RAPGEF1 USP19 GANAB LPCAT1 ATXN2L SFPQ HNRNPUL2 NFE2L1 IPO7 WDR82 TBC1D9B ABL1 PRKDC MAPK1 MLEC MTA1 KPNB1 PAK2 CIC
UBAP2L WDR26 WDR5 MYH9 JADE2 SNRNP70 MTA2 SYMPK SLC4A2 HTT ZDHHC5 FUBP3 TM9SF3 SEC16A MDC1 LSM14B WNK1 ERF EIF4H NUP210 INPPL1 MAZ MAML1 OGT PLCG1
PDCD6IP UBTF SETD1A LENG8 CLUH PDS5A ASXL1 HNRNPL ATP1A1 NUP205 PRKCSH LDB1 NUFIP2 FAM120A DIDO1 TPT1 GSPT1 DDX39B DIAPH1 DDX17 GNB1 CMTR1 NOP14 BCL9L PICALM
CTDSP2 TFDP1 ANAPC1 TRAPPC10 SKI TRRAP ITPR3 PES1 RPL23AP42 ISY1-RAB43 AHCTF1 ZNF592 CNOT1 UBR5 ARHGDIA AKT1 HDLBP CHERP SLC7A6 ATXN7L3 YBX1 PPP1R9B EEF2 LMNB2 MYBBP1A
ANP32A UBE2Z RAD23B ARF3 KMT2D SEC61A1 ADIPOR2 TATDN2 MYO9B NUP153 DHX38 TRAF7 RAB35 CLTC DUS1L TAF15 HUWE1 P4HB PIEZO1 POM121 INTS1 LASP1 MGAT4B HDGF TAOK2
CANX BRD2 CHMP4B UBFD1 POLG ANAPC2 MED12 DNM2 SEC24C ATP2A2 INCENP SMG5 SRRT YKT6 XPO1 ABCC1 SMARCD1 ANKRD52 HNRNPU PABPC4 ESYT2 STRN POM121C ADAR ZNF512B
USP7 ZBTB12 KDM3B ZNF217 SEPTIN9 HNRNPA3 BAZ2A ILF3 SH3BP5L SLC39A7 WDR1 ZNF664 CHD8 PTBP1 SRCAP CHTF8 RCC2 PTPN11 TLN1 PABPC1 UBR4 SF3A1 PPTC7 LRPPRC
